Organism: Danio rerio
Source: FishEnrichr library Phenotype GeneRIF Predicted zscore
Set type: genes predicted for the term from their co-expression with genes already linked to it

Genes (108):
actl6a, ajuba, alcamb, apela, arf1, arf5, ascl1a, ascl1b, bmp2b, bms1, cav3, ccnd1, ccndx, cdkn1ca, cdx4, cemip2, cyp26c1, dbx1b, dla, dlc, dld, dpy30, e2f7, efnb2b, eif1axb,
elavl1a, epha4a, ewsr1a, fbl, fezf2, fgf3, fgf8a, foxi1, fzd7a, fzd7b, gar1, gbx2, gli2b, greb1, hdac1, her1, her12, her2, her8a, hes6, hoxb1a, hoxc9a, hoxd4a, hspb1, id1,
igf2bp1, irx7, isl2a, kri1, lfng, meis3, meox1, metap2b, msgn1, myf5, naca, neurog1, nkx2.7, nkx6-1, nkx6-2, nog1, nop10, notch3, nr2e1, nrarpa, nusap1, olig4, otpb, otx2a, pbx4,
pes1, pitx3, pou3f2b, prdm12b, prim1, psenen, rax, rbmx, rpl22, rpl36, rps19, ruvbl2, ryk, sae1, sec31a, selenoh, serpinh1b, six3b, smarca4a, smo, snu13b, sox11a, sox2, ssrp1a, tnnt2c,
tnnt3a, ube2ia, ube2ib, vangl2, wls, yap1, ybx1, znf503

Gene set: negative regulation of Notch signaling pathway
